# Goldenhar syndrome

Organism: Rattus norvegicus
Source: Alliance of Genome Resources disease annotations
Evidence codes: IEA electronic annotation

A syndrome that is characterized by incomplete development of the ear, nose, soft palate, lip, and mandible. It is associated with anomalous development of the first branchial arch and second branchial arch.

Associated genes (13):
- Ptk6 (protein tyrosine kinase 6): implicated via orthology, IEA based on src-2 (Cel)
- Frk (fyn-related Src family tyrosine kinase): implicated via orthology, IEA based on src-2 (Cel)
- Src (SRC proto-oncogene, non-receptor tyrosine kinase): implicated via orthology, IEA based on src-1 (Cel), src-2 (Cel)
- Fyn (FYN proto-oncogene, Src family tyrosine kinase): implicated via orthology, IEA based on src-1 (Cel), src-2 (Cel)
- Fgr (FGR proto-oncogene, Src family tyrosine kinase): implicated via orthology, IEA based on src-2 (Cel)
- Lyn (LYN proto-oncogene, Src family tyrosine kinase): implicated via orthology, IEA based on src-2 (Cel)
- Blk (BLK proto-oncogene, Src family tyrosine kinase): implicated via orthology, IEA based on src-2 (Cel)
- Zic3 (Zic family zinc finger 3): implicated via orthology, IEA based on Zic3 (Mmu)
- Foxi3 (forkhead box I3): implicated via orthology, IEA based on Foxi3 (Mmu)
- Sf3b2 (splicing factor 3b, subunit 2): implicated via orthology, IEA based on SF3B2 (Hsa)
- Lck (LCK proto-oncogene, Src family tyrosine kinase): implicated via orthology, IEA based on src-2 (Cel)
- Yes1 (YES proto-oncogene 1, Src family tyrosine kinase): implicated via orthology, IEA based on src-2 (Cel)
- Hck (HCK proto-oncogene, Src family tyrosine kinase): implicated via orthology, IEA based on src-1 (Cel), src-2 (Cel)

Identifier: DOID:2907
Synonyms: CFM1; Craniofacial Microsomia; craniofacial microsomia 1; craniofacial microsomias; Facioauriculovertebral Dysplasia; facioauriculovertebral dysplasias
Parent terms: is a syndrome; is a Mandibulofacial Dysostosis
